# Breast_Miller07_52genes

Organism: Homo sapiens
Source: GeneSigDB
Tissue: Breast
Study organism: Human
Platform: affy_U133A
Source paper: PMID 17885619, Table3a1

Table 3 - Genes most consistently changed with treatment; Down-regulated

Genes (48):
ABAT BAZ1A BUB3 CA12 CCNB1 CCND1 CDK1 CENPU COX6C DDX39A DHFR DLG5 DNAJC9 ECT2 FEN1 FKBP4 HMGB2 IARS1 IER3 IRS1 KPNA1 KPNA2 MAD2L1 MED13L MREG
MTHFD2 MZT2A NCAPG NME1-NME2 NRIP1 NUSAP1 OLA1 PAICS PBK PCLAF RACGAP1 RBBP8 RER1 SERPINA3 SHCBP1 SLC7A1 SRPK1 SUB1 TFF3 TPBG TYMS ZNF587 ZWINT
